myofibril assembly (GO:0030239)
Caenorhabditis elegans, WormEnrichr library Coexpression Predicted GO Biological Process 2018

Set type: genes predicted for the term from their co-expression with genes already linked to it

Genes (164):
ace-1, ace-2, acn-1, acr-8, acy-1, acy-3, aex-3, alp-1, apl-1, asb-2, asd-2, atgp-1, B0198.3, bar-1, bicd-1, blmp-1, C14H10.3, C18B2.5, camt-1, ccb-1, ccch-1, cdk-14, ceh-18, clip-1, cpna-1,
cpna-5, deb-1, dep-1, dig-1, dlk-1, dre-1, dyc-1, dys-1, eff-1, egl-13, egl-15, egl-19, egl-30, egl-44, egl-8, emb-9, eps-8, exc-5, exc-7, F11E6.8, F35H10.10, F43B10.1, F44A2.5, F54D1.6, feh-1,
frm-3, fut-8, gar-3, gas-1, gid-2, gon-1, got-1.2, grh-1, hda-4, hif-1, him-4, hlb-1, hlh-30, ikb-1, ipp-5, jph-1, K02G10.5, kcc-2, kgb-1, kin-1, kin-2, kin-29, kin-36, klc-2, let-2,
let-756, let-805, lev-11, lgc-39, lin-1, lin-14, lin-2, mab-31, madf-5, mans-2, mca-2, mec-5, mig-6, mlc-1, mlk-1, mrp-1, mup-2, myo-1, myo-3, nep-2, nhl-1, nhr-3, nkb-3, nlg-1, pat-12,
pat-2, pat-4, plc-1, plx-2, ras-1, rfip-1, rgl-1, rig-6, rpl-11.2, rrc-1, saeg-1, sdha-1, sem-4, set-30, shn-1, slo-1, sma-5, snf-11, soc-2, sup-12, sup-37, syg-1, tag-343, tax-6, tln-1,
tmc-1, tni-1, tni-4, tnt-3, tpa-1, trak-1, tsp-14, twk-18, twk-8, uig-1, unc-105, unc-112, unc-115, unc-13, unc-14, unc-15, unc-36, unc-43, unc-44, unc-49, unc-52, unc-53, unc-68, unc-70, unc-73,
unc-82, unc-83, unc-89, unc-9, unc-96, vab-10, vab-19, vha-12, vha-20, vha-5, ZC190.4, zfh-2, zipt-13, zoo-1
